# Naive T(Th0) cell, Small intestine

Organism: Mus musculus
Source: CellMarker 2.0
Tissue: Small intestine
Condition: normal

Marker genes (3):
- Ccr7 (C-C motif chemokine receptor 7): experiment (PMID 33686285)
- Klf2 (Kruppel-like transcription factor 2 (lung)): experiment (PMID 33686285)
- Sell (selectin, lymphocyte): experiment (PMID 33686285)

Cell Ontology: CL:0000898
Papers: Stepwise chromatin and transcriptional acquisition of an intraepithelial lymphocyte program. Nature immunology 2021 (PMID 33686285)
